negative regulation of calcium ion import
Gallus gallus, Gene Ontology annotations

Any process that decreases the rate, frequency, or extent of the directed movement of calcium ions into a cell or organelle.

Identifier: GO:0090281
Parent terms: is a negative regulation of calcium ion transport; is a regulation of calcium ion import
Regulates: negatively regulates calcium ion import
Aspect: biological process
Evidence codes: IEA electronic annotation

Genes annotated directly (1):
- SLC30A1 (solute carrier family 30 member 1): involved in, IEA
